kinocilium (GO:0060091)
Rattus norvegicus, miEAA, GO Annotations indirect mature

microRNAs (2):
rno-miR-124-3p, rno-miR-21-5p
